Organism: Mus musculus
Source: Gene Ontology annotations
Aspect: biological process
Evidence codes: IEA electronic annotation; ISO sequence orthology; ISS sequence or structural similarity

Genes annotated directly: involved in, ISS; IEA; ISO (4):
Cenatac, Recql5, Smarcad1, Top3a

Further genes annotated to more specific terms (12):
- Arhgap33os (Rho GTPase activating protein 33, opposite strand)
- Dis3l2 (DIS3 like 3'-5' exoribonuclease 2)
- Espl1 (extra spindle pole bodies 1, separase)
- M1ap (meiosis 1 associated protein)
- Ncapd3 (non-SMC condensin II complex, subunit D3)
- Ncaph (non-SMC condensin I complex, subunit H)
- Ncaph2 (non-SMC condensin II complex, subunit H2)
- Ppp2r1a (protein phosphatase 2, regulatory subunit A, alpha)
- Sycp3 (synaptonemal complex protein 3)
- Tex14 (testis expressed gene 14 intercellular bridge forming factor)
- Top2a (topoisomerase (DNA) II alpha)
- Wapl (WAPL cohesin release factor)

GO term: chromosome separation
The cell cycle process in which paired chromosomes are detached from each other. Chromosome separation begins with the release of cohesin complexes from chromosomes; in budding yeast, this includes the cleavage of cohesin complexes along the chromosome arms, followed by the separation of the centromeric regions. Chromosome separation also includes formation of chromatid axes mediated by condensins, and ends with the disentangling of inter-sister catenation catalyzed by topoisomerase II (topo II).
Identifier: GO:0051304
Parent terms: is a cell cycle process; part of chromosome segregation
Child terms with annotated genes: mitotic sister chromatid separation (5); meiotic chromosome separation (8)
